lumenal side of lysosomal membrane
Homo sapiens, Gene Ontology annotations

The leaflet of the lysosomal membrane that faces the lumen, including any protein embedded in, attached to, or peripherally associated with it.

Identifier: GO:0098575
Synonyms: internal leaflet of lysosomal membrane; internal side of lysosomal membrane
Parent terms: is a lumenal side of membrane; part of lysosomal membrane
Aspect: cellular component
Evidence codes: TAS traceable author statement

Genes annotated directly (2):
- CTSA (cathepsin A): colocalizes with, TAS (existence overlaps chaperone-mediated autophagy) PMID:20176123
- HSPA8 (heat shock protein family A (Hsp70) member 8): located in, TAS (part of chaperone-mediated autophagy) PMID:20176123
